# cystathioninuria pathway

Organism: Homo sapiens
Source: Rat Genome Database Pathway Ontology annotations
Evidence codes: EXP inferred from experiment

An autosomal recessive condition resulting from alterations in the transsulfuration pathway of homocysteine metabolism.

Genes annotated directly (2):
- CBS (cystathionine beta-synthase): EXP from SMPDB
- CTH (cystathionine gamma-lyase): EXP from SMPDB

Identifier: PW:0002561
Synonyms: cystathionase deficiency pathway; cystathione gamma-lyase deficiency syndrome pathway; gamma-cystathionase deficiency pathway
Parent terms: is a hyperhomocysteinemia pathway
